Organism: Macaca mulatta
Source: Gene Ontology annotations
Aspect: biological process
Evidence codes: IEA electronic annotation

Genes annotated directly (2):
- NEUROG1 (neurogenin 1): involved in, IEA
- TIFAB (TIFA inhibitor): involved in, IEA

GO term: peristalsis
A wavelike sequence of involuntary muscular contraction and relaxation that passes along a tubelike structure, such as the intestine, impelling the contents onwards.
Identifier: GO:0030432
Parent terms: is a phasic smooth muscle contraction
